# negative regulation of sphingolipid biosynthetic process

Organism: Bos taurus
Source: Gene Ontology annotations
Aspect: biological process
Evidence codes: IEA electronic annotation

Any process that decreases the rate, frequency or extent of sphingolipid biosynthesis. Sphingolipid biosynthesis is the chemical reactions and pathways resulting in the formation of sphingolipids, any of a class of lipids containing the long-chain amine diol sphingosine or a closely related base (a sphingoid).

Genes annotated directly (1):
- ABCA2 (ATP binding cassette subfamily A member 2): involved in, IEA

Identifier: GO:0090155
Parent terms: is a negative regulation of lipid biosynthetic process; is a regulation of sphingolipid biosynthetic process
Regulates: negatively regulates sphingolipid biosynthetic process
